ZNF648 (zinc finger protein 648)
Homo sapiens, ChEA3 tissue library, liver

Content: genes co-expressed with the factor in samples of this tissue

Co-expressed genes (300):
GLUL, ENPP7, SLC22A11, SLC6A2, ALDH1L1, OSGIN1, CCDC170, ABCC2, AQP9, ACSM1, STARD10, TERT, SLC47A1P1, MTND1P14, ELFN1, GPAM, THUMPD3P1, ALDH1A1, SPATA21, CTD-2210A23.1, HSD3B7, FAM47E-STBD1, SLC30A10, EPHX1, RP11-463M16.5,
BAAT, WNT3A, KRTAP5-6, AP001331.1, CASP16P, URAHP, CES1, C1orf115, KRTAP4-4, HHIPL2, SLC22A12, CCDC187, CDK18, PLA2G4C, HNF4A, KNG1, TRAPPC13P1, PDZK1, ZBTB18, LGALS8, RGSL1, RP5-836E8.1, MYO1B, ACSM2B, AKR1C6P,
F5, FAM8A1, HJV, IGSF23, POR, CAP2, ORMDL3, LONP2, C1QTNF3, CYP3A5, PKLR, SLC25A30, NPR2, FBXO31, ACSS3, AC096664.2, ACNATP, DSG1, HNRNPA1P66, CGNL1, PPP2R5A, FADS6, PRAP1, OR2AS2P, HSD17B4,
TKFC, CTD-2218K11.3, F7, OTOG, GPIHBP1, AOX3P, IRF6, HPR, IGLV3-26, CYP27A1, ZBTB33, VPS37D, PHAF1, KRTAP2-1, ABCB11, TECTB, ITIH3, RP11-440D17.5, CES2, SLC22A25, RP11-568K15.1, ADCY10, CTD-2014N11.3, ENTPD5, HSD11B1,
ACSM2A, SALL1, PCYT2, RP11-70K10.2, MTMR4, LGI3, PLA2G6, PRELID3BP5, GOLGA6D, CES3, SERPINC1, KLF15, VSTM4, CHDH, PLPPR1, CHN2, HCN3, FMO3, CDHR5, TMEM123, GPLD1, MYRIP, MIA3, CICP3, CES4A,
KANK1, TRIM35, SH3GL3, A1CF, HLF, RP11-445P17.6, FMO4, RP11-178L8.4, MAP2, CABYR, RP11-697E23.1, GOLGA2P5, HS1BP3, F10, RP4-655L22.4, RETSAT, TOMM70, DCAF8, ALDH3A2, SORD, SHROOM1, NBPF12, ABCC6, CTD-2014N11.2, C19orf12,
ATP6V0A1, NAGS, YPEL5P1, ABCA6, GATM, TMT1A, RP11-407P18.1, SMPX, SLC13A3, NECAB2, MTTP, AKAP1, ILRUN, IQGAP2, TRMT112P4, HDAC6, PEX19, IGSF8, DUSP3, CCL16, SLC38A10, TMCO6, PNPO, KRT17P8, ZNF123P,
COQ8A, AADAC, F13B, ITIH1, SERPIND1, RP11-776A13.2, GUCY2EP, BHMT2, MYH14, ACY3, RP11-24M17.5, IGFBP2, UPB1, SHTN1, RORC, SLC7A9, SLC22A24, PHB1P11, DUSP16, AKR1C2, ALDH7A1, ACTN2, RP11-611O2.2, FAM47E, NCOA2,
DHTKD1, UBL5P4, SLC5A9, PROC, APOBEC4, PTGR1, IL3, LONRF3, LHX3, OR2B7P, ACOX1, RP11-622A1.1, RP11-769N21.2, CUX2, RP11-424M22.1, CRIPTO, RFFL, NGEF, SMO, SLC16A11, LIN7A, EHHADH, NUGGC, NEK3, RP11-15E1.6,
CYP7A1, ISCA1P3, F2, RP11-219G17.6, AKR1C1, HSPE1P25, DRD1, RP11-463C14.1, CNN2P3, C2, RP11-403E24.1, LRP5L, RNFT1P2, GUCD1, APOC1, CLDN15, TOMM40L, SLC17A4, LEAP2, CRIPTOP1, FMO5, CPPED1, CRIP3, SLC28A1, CD300LG,
CBR1, BNIP3P5, CYP2D8P, RP11-68E19.1, KLF12, RP11-638I8.1, PROSER2, RP11-959F10.6, CYP2D6, CYP4F11, HSDL2, NT5CP1, TMEM176A, SNTB1, PRKAB2, IGFBP1, GJB1, GGCX, SLC25A10, AGGF1P8, ACACB, NIT1, RUSF1, SSUH2, ETNK2,
RP5-901A4.4, QPRT, TRIM55, C1orf226, ACSL5, OR52E5, EPB41L5, CRY2, CILK1, RP11-47A17.2, RFNG, CYP2C18, SPARCL1, FGGY, SULT2A1, DNAH1, OR2AT1P, LINGO4, TOLLIP, MTND4P20, TRBV21-1, SLC16A12, EPB41L4B, CDHR3, SPATA46
